Organism: Homo sapiens
Source: Harmonizome dataset COMPARTMENTS Text-mining Protein Localization Evidence Scores
Set type: cellular component
Association: protein-cellular component associations from automated text-mining of biomedical literature
Measurement: association by text-mining

Genes (100):
ACE2 MAS1 AS3MT PNMA1 AMH ACE PNMA2 SMOX DSCR8 FGD1 NT5C HLF MME FHIT REN ARSI MNAT1 AGT CLNK IMPACT TRPC7 NRAS MNS1 PAOX HAS1
PRKCZ INS AGTR1 MEA1 MAPKAPK2 HIF3A PGM1 KRAS RNF34 CHST14 NEIL1 CMAS ARPP21 HRAS HNRNPH1 MSL3 CNTN3 MAN1A1 C5 WT1 CD207 ZP3 MAVS PIK3R2 CPM
MASP2 MAGEA3 CCL18 CA10 DECR1 MCF2 GET4 GUSB MUC2 PMEL HTR2C OTOF AQP7 LATS2 MLYCD RER1 WNT10A DBT NOX4 KCNN3 CCN2 CD8B GGH MSH3 PRDX5
KRT7 TACR2 TAMALIN AGAP2 ATP6V0A2 SERPINB2 CPB2 SLURP1 MUC6 GATA4 BCKDHB DAND5 ERCC1 MSH6 ALAS1 GP1BA SERPINA2 THRSP IL15 CCL21 CCL19 TBXA2R SUN1 IGHV3-30 NBPF10

Gene set: microtubule organizing center attachment site
A region of the nuclear envelope to which a microtubule organizing center (MTOC) attaches; protein complexes embedded in the nuclear envelope mediate direct or indirect linkages between the microtubule cytoskeleton and the nuclear envelope. (Gene Ontology, GO_0034992)
